Organism: Schizosaccharomyces pombe
Source: PomBase single-locus phenotype annotations

Genes whose perturbation gives this phenotype (1):
- mae2: mae2- (unknown, Not assayed or wild type, Enzyme assay data) PMID:11453251

Phenotype: decreased malate dehydrogenase (decarboxylating) (NAD+) activity
A molecular function phenotype in which the observed rate of malate dehydrogenase (decarboxylating) (NAD+) activity is decreased.
Identifier: FYPO:0002622
Synonyms: decreased (S)-malate:NAD+ oxidoreductase (oxaloacetate-decarboxylating) activity; decreased malate dehydrogenase (oxaloacetate-decarboxylating) activity; reduced malate dehydrogenase (decarboxylating) (NAD+) activity
Parent terms: is a decreased catalytic activity; is a abnormal malate dehydrogenase (decarboxylating) (NAD+) activity
